GO term: mitochondrial respiratory chain complex I assembly
Species: Canis lupus familiaris
Database: Gene Ontology annotations
Description: The aggregation, arrangement and bonding together of a set of components to form mitochondrial respiratory chain complex I.
Identifier: GO:0032981
Synonyms: mitochondrial complex I assembly; mitochondrial NADH dehydrogenase complex (ubiquinone) assembly
Parent terms: is a NADH dehydrogenase complex assembly; is a mitochondrial respiratory chain complex assembly
Aspect: biological process
Evidence codes: IBA biological aspect of ancestor; IEA electronic annotation; ISS sequence or structural similarity

Genes annotated directly (6):
- NDUFAF8 (NADH:ubiquinone oxidoreductase complex assembly factor 8): involved in, IEA; IBA
- NDUFAF4 (NADH:ubiquinone oxidoreductase complex assembly factor 4): involved in, IEA; IBA
- A0A8I3NJN4: involved in, IBA
- DMAC2 (distal membrane arm assembly component 2): involved in, IBA
- NDUFS4 (NADH:ubiquinone oxidoreductase subunit S4): involved in, IBA
- NDUFAF3 (NADH:ubiquinone oxidoreductase complex assembly factor 3): involved in, IEA; IBA

Genes annotated directly: involved in, IEA (19):
A0A8I3NVJ4, A0A8I3P0U7, BCS1L, COA1, ECSIT, LYRM2, NDUFA13, NDUFA6, NDUFB2, NDUFB3, NDUFS1, NDUFS2, NDUFS7, NDUFS8, NUBPL, OXA1L, TIMM21, TIMMDC1, TMEM126B

Genes annotated directly: involved in, IBA; IEA (9):
NDUFAF2, TMEM126A, NDUFAF7, NDUFAF6, NDUFAF1, NDUFAF5, FOXRED1, DMAC1, NDUFS5

Genes annotated directly: involved in, ISS (5):
- ND1 (NADH dehydrogenase subunit 1)
- ND2 (NADH dehydrogenase subunit 2)
- ND4 (NADH dehydrogenase subunit 4)
- ND5 (NADH dehydrogenase subunit 5)
- ND6 (NADH dehydrogenase subunit 6)
